Gene list: ACTR3
Species: Homo sapiens
Database: Enrichr library BioPlex 2017
Set type: proteins that physically interact with the named protein or belong to its complex
Resource: http://bioplex.hms.harvard.edu/

Genes (16):
- ACTR2 (actin related protein 2)
- ACTR3B (actin related protein 3B)
- ARPC1A (actin related protein 2/3 complex subunit 1A)
- ARPC1B (actin related protein 2/3 complex subunit 1B)
- ARPC2 (actin related protein 2/3 complex subunit 2)
- ARPC3 (actin related protein 2/3 complex subunit 3)
- ARPC4 (actin related protein 2/3 complex subunit 4)
- ARPC5 (actin related protein 2/3 complex subunit 5)
- ARPC5L (actin related protein 2/3 complex subunit 5 like)
- CCT2 (chaperonin containing TCP1 subunit 2)
- CCT3 (chaperonin containing TCP1 subunit 3)
- CCT4 (chaperonin containing TCP1 subunit 4)
- CCT6A (chaperonin containing TCP1 subunit 6A)
- CCT7 (chaperonin containing TCP1 subunit 7)
- CST1 (cystatin SN)
- CST4 (cystatin S)
